# ALYREF (Aly/REF export factor) (part 1 of 2)

Organism: Homo sapiens
Source: ENCORI (starBase) RBP targets from CLIP-seq

Bound RNAs (6557):
A4GALT, AAAS, AACS, AADAT, AAGAB, AAK1, AAMDC, AAMP, AAR2, AARS1, AARS2, AASDHPPT, AASS, ABCA2, ABCA7, ABCB1, ABCB10, ABCB4, ABCB6, ABCB7, ABCC1, ABCC10, ABCC2, ABCC3, ABCC4,
ABCC5, ABCC6, ABCC8, ABCD1, ABCD3, ABCD4, ABCF2, ABCG2, ABHD10, ABHD11, ABHD12, ABHD13, ABHD14A-ACY1, ABHD14B, ABHD17A, ABHD17B, ABHD17C, ABHD2, ABHD5, ABHD8, ABI1, ABI2, ABITRAM, ABL1, ABL2,
ABLIM1, ABRACL, ABT1, ABTB1, AC008764.1, AC010531.1, AC020909.1, AC046185.1, AC073896.1, ACAA1, ACACB, ACAD10, ACADM, ACADS, ACADVL, ACAP2, ACAP3, ACAT2, ACBD5, ACCS, ACD, ACER3, ACIN1, ACKR3, ACLY,
ACO1, ACO2, ACOT13, ACOT2, ACOT7, ACOT8, ACOT9, ACOX3, ACP1, ACP2, ACSBG1, ACSL3, ACSL4, ACSS2, ACTA2, ACTB, ACTL6A, ACTL8, ACTN1, ACTN2, ACTN4, ACTR10, ACTR1A, ACTR1B, ACTR2,
ACTR3, ACTR3B, ACTR3C, ACTR5, ACTR6, ACTR8, ACVR1, ACVR1B, ACVR1C, ACVR2A, ACVR2B, ACVRL1, ACYP1, ADAM10, ADAM11, ADAM12, ADAM15, ADAM19, ADAM22, ADAM23, ADAMTS10, ADAMTS17, ADAMTS19, ADAMTS2, ADAMTS6,
ADAMTS7, ADAMTSL4, ADAP1, ADAT1, ADCK1, ADCK2, ADCY3, ADCY7, ADD1, ADD2, ADD3, ADGRA2, ADGRB2, ADGRE2, ADGRE3, ADGRE5, ADGRG6, ADGRL1, ADGRL2, ADIPOR2, ADISSP, ADM, ADNP, ADNP2, ADORA2A,
ADPRS, ADRM1, ADSS2, AEBP2, AFDN, AFF3, AFF4, AFG1L, AFG2A, AFG3L2, AFTPH, AGAP3, AGBL5, AGFG2, AGK, AGMAT, AGO1, AGO2, AGO3, AGO4, AGPAT4, AGPS, AGTPBP1, AHCY, AHDC1,
AHI1, AHNAK, AHR, AHRR, AHSA1, AIF1L, AIFM2, AIG1, AIMP2, AIRIM, AJUBA, AK1, AK2, AK3, AK6, AK7, AKAP1, AKAP10, AKAP11, AKAP12, AKAP7, AKAP8, AKAP8L, AKAP9, AKIRIN2,
AKR1A1, AKR1B1, AKR7A2, AKT1, AKT2, AKT3, AL021546.1, AL365205.1, ALAD, ALAS1, ALDH18A1, ALDH1A2, ALDH1B1, ALDH1L2, ALDH2, ALDH3A2, ALDH3B1, ALDH5A1, ALDH6A1, ALDH8A1, ALDH9A1, ALDOC, ALG1, ALG10, ALG13,
ALG2, ALG5, ALG6, ALG9, ALKBH1, ALKBH5, ALKBH8, ALMS1, ALPK1, ALS2, ALX4, AMBRA1, AMD1, AMH, AMIGO2, AMMECR1, AMMECR1L, AMOT, AMOTL2, AMPD2, AMPD3, AMPH, AMT, ANAPC11, ANAPC13,
ANAPC15, ANAPC4, ANAPC5, ANGEL1, ANGPTL6, ANK1, ANK2, ANKHD1, ANKIB1, ANKMY1, ANKMY2, ANKRD10, ANKRD12, ANKRD13A, ANKRD13C, ANKRD16, ANKRD17, ANKRD24, ANKRD26, ANKRD27, ANKRD30A, ANKRD36, ANKRD42, ANKRD44, ANKRD52,
ANKRD54, ANKRD6, ANKRD7, ANKS1A, ANLN, ANO2, ANO8, ANOS1, ANP32A, ANP32B, ANP32E, ANTKMT, ANXA1, ANXA11, ANXA3, ANXA7, AOC2, AOC3, AOPEP, AP1AR, AP1B1, AP1M1, AP1S1, AP2B1, AP2S1,
AP3B1, AP3B2, AP3D1, AP3M2, AP4B1, AP4E1, AP4S1, AP5M1, AP5S1, APAF1, APBA1, APBA2, APBA3, APBB3, APC, APEX1, APH1A, APIP, APLP1, APLP2, APMAP, APOBEC3A, APOBEC3F, APOL2, APP,
APPBP2, APPL2, APTX, AQR, ARAF, ARAP2, ARAP3, ARB2A, ARCN1, AREL1, ARF1, ARF3, ARF5, ARFGAP1, ARFGAP2, ARFGEF1, ARFGEF2, ARFGEF3, ARFIP2, ARFRP1, ARG2, ARGLU1, ARHGAP10, ARHGAP17, ARHGAP18,
ARHGAP20, ARHGAP21, ARHGAP22, ARHGAP24, ARHGAP26, ARHGAP28, ARHGAP29, ARHGAP31, ARHGAP32, ARHGAP33, ARHGAP39, ARHGAP4, ARHGAP44, ARHGAP5, ARHGDIA, ARHGEF1, ARHGEF10, ARHGEF10L, ARHGEF11, ARHGEF16, ARHGEF17, ARHGEF18, ARHGEF19, ARHGEF2, ARHGEF26,
ARHGEF39, ARHGEF4, ARHGEF5, ARHGEF6, ARHGEF7, ARHGEF9, ARID1A, ARID1B, ARID3A, ARID4A, ARID4B, ARK2C, ARL1, ARL3, ARL4A, ARL6, ARL6IP5, ARL8A, ARL8B, ARMC1, ARMC2, ARMC5, ARMC6, ARMC7, ARMC8,
ARMC9, ARMCX5, ARMH3, ARMH4, ARNT, ARPC1B, ARPC3, ARPC5L, ARPP19, ARRB1, ARRB2, ARRDC2, ARRDC3, ARRDC4, ARSA, ARSB, ARSG, ARTN, ARVCF, ASAH1, ASAP3, ASB1, ASB3, ASB6, ASCC1,
ASCC2, ASCC3, ASF1A, ASF1B, ASH1L, ASH2L, ASIC1, ASIC2, ASIC4, ASL, ASNS, ASNSD1, ASPM, ASS1, ASTE1, ASTN2, ASXL2, ASXL3, ATAD1, ATAD2B, ATE1, ATF1, ATF2, ATF4, ATF6,
ATG101, ATG12, ATG14, ATG16L1, ATG2A, ATG2B, ATG3, ATG4C, ATG4D, ATG5, ATIC, ATL2, ATM, ATN1, ATOSA, ATOSB, ATP10D, ATP11A, ATP11B, ATP11C, ATP13A1, ATP13A3, ATP13A4, ATP1A3, ATP1B1,
ATP1B3, ATP2B1, ATP2B3, ATP2B4, ATP2C1, ATP5F1B, ATP5F1D, ATP5F1E, ATP5IF1, ATP5MC2, ATP5PB, ATP6AP1, ATP6V0A1, ATP6V0A4, ATP6V0B, ATP6V0E1, ATP6V1A, ATP6V1B2, ATP6V1C2, ATP6V1D, ATP6V1E1, ATP6V1F, ATP6V1G1, ATP6V1H, ATP7B,
ATP8A1, ATP8A2, ATP8B1, ATP8B2, ATP8B3, ATP9A, ATPAF1, ATRAID, ATRN, ATRNL1, ATRX, ATXN1, ATXN10, ATXN3, ATXN7L1, ATXN7L3, AUH, AUNIP, AUP1, AURKA, AVL9, AVPI1, AXIN1, B3GAT1, B4GALNT3,
B4GALT1, B4GALT2, B4GALT4, B4GALT6, B4GALT7, B9D1, B9D2, BABAM1, BACH2, BAG1, BAG2, BAHD1, BAIAP2L1, BAIAP3, BAK1, BAMBI, BARD1, BARX2, BATF3, BAX, BAZ1B, BAZ2A, BAZ2B, BBC3, BBS2,
BBS4, BBS7, BBS9, BBX, BCAP29, BCAR1, BCAR3, BCAS2, BCAS3, BCAS4, BCAT1, BCAT2, BCCIP, BCKDHB, BCKDK, BCL10, BCL11A, BCL11B, BCL2L12, BCL2L13, BCL2L14, BCL2L2, BCL3, BCL6, BCL7A,
BCL7B, BCL7C, BCL9, BCLAF1, BCORL1, BCS1L, BECN1, BET1, BEX1, BEX2, BEX4, BFAR, BFSP1, BHLHE40, BHLHE41, BICC1, BICDL1, BICRA, BICRAL, BID, BIK, BIN1, BIN3, BIRC2, BIRC3,
BIRC5, BIRC6, BIVM, BLMH, BLOC1S6, BLTP1, BLTP2, BLTP3A, BLTP3B, BLVRA, BLVRB, BLZF1, BMAL1, BMAL2, BMP2, BMP2K, BMP7, BMP8B, BMPR1A, BMPR1B, BNIP1, BNIP2, BNIP3L, BOD1, BOD1L1,
BORA, BORCS8-MEF2B, BPHL, BPNT2, BRAP, BRAT1, BRCA1, BRCA2, BRD1, BRD4, BRD8, BRD9, BRF2, BRIP1, BRIX1, BRME1, BRMS1L, BRPF3, BST2, BTAF1, BTBD1, BTBD10, BTBD2, BTBD3, BTBD7,
BTF3, BTF3L4, BTG1, BTN2A1, BTN2A2, BTN3A1, BTN3A3, BUD13, BUD23, BUD31, BYSL, BZW1, BZW2, C10orf88, C11orf58, C12orf57, C14orf93, C17orf75, C18orf21, C19orf12, C19orf25, C19orf44, C19orf53, C1GALT1, C1orf159,
C1orf198, C1orf21, C1orf216, C1orf35, C1orf54, C1QBP, C1QTNF3, C1QTNF6, C1RL, C2CD5, C2orf42, C3, C3orf52, C4BPB, C5orf15, C5orf22, C6orf118, C6orf52, C6orf62, C7orf25, C9, C9orf40, C9orf72, C9orf78, CA11,
CA12, CAAP1, CAB39, CABIN1, CABLES1, CABLES2, CACNA1B, CACNA2D2, CACNB1, CACNG4, CACNG8, CACTIN, CACYBP, CAD, CADPS2, CALCOCO1, CALCOCO2, CALD1, CALM2, CALML4, CALU, CAMK1, CAMK2B, CAMK2D, CAMK2G,
CAMKK1, CAMKK2, CAMKMT, CAMSAP1, CAMSAP2, CAMSAP3, CAMTA2, CAND1, CAND2, CANX, CAP1, CAP2, CAPN1, CAPN10, CAPN15, CAPN3, CAPN5, CAPN7, CAPNS1, CAPRIN1, CAPRIN2, CAPZA1, CAPZB, CARD10, CARD14,
CARD8, CARF, CARM1, CARMIL1, CARS1, CARS2, CASC3, CASD1, CASK, CASP10, CASP2, CASP8, CASP8AP2, CASP9, CASS4, CASZ1, CAT, CATSPERB, CATSPERG, CAV1, CBARP, CBFA2T2, CBFA2T3, CBFB, CBL,
CBLB, CBLL1, CBR4, CBX1, CBX3, CBX4, CBX5, CBX7, CBX8, CBY1, CC2D1A, CC2D2A, CCAR1, CCDC102A, CCDC120, CCDC124, CCDC134, CCDC136, CCDC142, CCDC146, CCDC15, CCDC150, CCDC18, CCDC22, CCDC25,
CCDC32, CCDC34, CCDC40, CCDC47, CCDC59, CCDC6, CCDC61, CCDC62, CCDC77, CCDC80, CCDC81, CCDC82, CCDC85A, CCDC86, CCDC88A, CCDC88C, CCDC9, CCDC90B, CCDC91, CCDC92, CCDC93, CCDC97, CCM2, CCN1, CCN2,
CCN5, CCNA2, CCNB1, CCNB1IP1, CCNC, CCND1, CCND2, CCND3, CCNE1, CCNG1, CCNG2, CCNH, CCNI, CCNJ, CCNK, CCNP, CCNT1, CCNT2, CCNY, CCP110, CCSER2, CCT4, CCT6A, CCT7, CCZ1,
CCZ1B, CD101, CD164, CD276, CD44, CD46, CD58, CD59, CD63, CD70, CD81, CD83, CD9, CD99, CD99L2, CDADC1, CDAN1, CDC14A, CDC14B, CDC16, CDC20, CDC23, CDC25B, CDC27, CDC34,
CDC37, CDC37L1, CDC42, CDC42BPA, CDC42EP1, CDC45, CDC50A, CDC5L, CDC6, CDC7, CDC73, CDCA3, CDCA5, CDCA7, CDCA8, CDH1, CDH10, CDH22, CDH23, CDH24, CDH26, CDH7, CDHR1, CDHR3, CDIP1,
CDIPT, CDK11A, CDK13, CDK14, CDK16, CDK17, CDK18, CDK2, CDK2AP1, CDK4, CDK5RAP1, CDK5RAP2, CDK5RAP3, CDK6, CDK7, CDK8, CDK9, CDKAL1, CDKL1, CDKL2, CDKL3, CDKL5, CDKN1A, CDKN1B, CDKN2A,
CDKN2B, CDKN2C, CDKN2D, CDO1, CDON, CDR2, CDR2L, CDS2, CDV3, CEBPE, CEBPZ, CECR2, CELF1, CELF2, CELSR1, CELSR2, CELSR3, CEMIP, CEMIP2, CENPA, CENPB, CENPC, CENPE, CENPF, CENPI,
CENPK, CENPL, CENPM, CENPO, CENPQ, CENPT, CEP104, CEP126, CEP128, CEP131, CEP152, CEP162, CEP164, CEP170, CEP170B, CEP192, CEP20, CEP250, CEP350, CEP41, CEP55, CEP68, CEP70, CEP72, CEP76,
CEP78, CEP85, CEP85L, CEP89, CEPT1, CERK, CERS2, CERS4, CERS5, CERT1, CFAP20, CFAP263, CFLAR, CGA, CGN, CGNL1, CGREF1, CGRRF1, CHAC1, CHAC2, CHCHD2, CHCHD3, CHD1L, CHD4, CHD5,
CHD6, CHD8, CHDH, CHEK1, CHERP, CHFR, CHIA, CHIC2, CHKA, CHKB, CHLSN, CHMP1A, CHMP2B, CHMP3, CHMP4B, CHMP5, CHMP7, CHN1, CHN2, CHORDC1, CHPF, CHPF2, CHPT1, CHRAC1, CHRD,
CHRM3, CHRNA10, CHRNA4, CHRNB4, CHRND, CHRNE, CHST10, CHST12, CHST3, CHST5, CHST8, CHSY1, CHTF18, CHURC1-FNTB, CIAO1, CIAO3, CIAPIN1, CIB2, CIC, CILK1, CIRBP, CIRSR, CISD1, CISD2, CIT,
CIZ1, CKAP2, CKAP4, CKS2, CLASP1, CLASRP, CLBA1, CLCA1, CLCC1, CLCN2, CLCN3, CLCN6, CLCN7, CLDN15, CLDND1, CLEC16A, CLEC2D, CLINT1, CLIP1, CLIP2, CLIP3, CLIP4, CLK1, CLK4, CLN5,
CLN6, CLNS1A, CLOCK, CLPP, CLPTM1, CLPTM1L, CLSPN, CLSTN3, CLTA, CLTC, CLTCL1, CLU, CLUH, CLYBL, CMAS, CMC2, CMTM3, CMTM6, CMTR1, CNDP2, CNIH1, CNIH3, CNIH4, CNKSR1, CNN2,
CNN3, CNNM1, CNNM2, CNOT1, CNOT12, CNOT2, CNOT4, CNOT6, CNOT6L, CNOT9, CNPY3, CNTLN, CNTNAP1, CNTNAP3, CNTRL, COA1, COASY, COBL, COBLL1, COCH, COG2, COG3, COG4, COG6, COIL,
COL12A1, COL19A1, COL1A1, COL21A1, COL2A1, COL4A2, COL4A4, COL5A1, COL6A1, COL6A2, COL7A1, COL8A1, COL9A2, COL9A3, COLGALT1, COMMD10, COMMD2, COMMD3, COMMD4, COMMD9, COMT, COP1, COPA, COPB1, COPE,
COPS3, COPS4, COPS5, COPS7A, COPS7B, COPZ1, COQ10A, COQ10B, COQ3, COQ5, COQ6, COQ8B, COQ9, CORIN, CORO1C, CORO2A, CORO2B, CORO7-PAM16, COTL1, COX10, COX15, COX16, COX4I1, COX5B, COX6A1,
COX6B1, COX7A2, COX7A2L, COX7B, COX7C, CPA4, CPD, CPE, CPEB2, CPEB3, CPEB4, CPED1, CPNE2, CPNE3, CPNE8, CPO, CPOX, CPPED1, CPQ, CPS1, CPSF1, CPSF3, CPSF6, CPSF7, CPT1A,
CPVL, CR2, CRABP2, CRACD, CRACR2A, CRAMP1, CRB1, CRBN, CREB1, CREB3, CREB3L4, CREB5, CREBBP, CREBL2, CREBZF, CREG1, CREM, CRIP3, CRIPT, CRISPLD1, CRISPLD2, CRKL, CRLS1, CRMP1, CRNKL1,
CROCC, CROT, CRTAC1, CRTC1, CRTC3, CRY1, CRY2, CRYBG1, CRYBG3, CRYZ, CS, CSAD, CSDE1, CSE1L, CSGALNACT1, CSK, CSNK1A1, CSNK1D, CSNK1G2, CSNK2A1, CSNK2A2, CSPG5, CSPP1, CSRNP1, CSRNP2,
CST3, CSTF1, CSTF2, CSTPP1, CTAG2, CTBS, CTCF, CTDP1, CTDSP1, CTDSPL, CTDSPL2, CTH, CTIF, CTNNA1, CTNNAL1, CTNNBL1, CTPS2, CTRL, CTSA, CTSC, CTSD, CTSK, CTSL, CTSV, CTSZ,
CTTN, CTTNBP2, CTTNBP2NL, CTU1, CUBN, CUEDC2, CUL1, CUL2, CUL3, CUL4A, CUL7, CUL9, CUTC, CUX2, CWF19L1, CXCL2, CXCR4, CYB561, CYB561D2, CYB5B, CYB5R3, CYB5R4, CYBA, CYBRD1, CYFIP2,
CYLD, CYP1B1, CYP20A1, CYP26A1, CYP26B1, CYP27A1, CYP27B1, CYP39A1, CYP46A1, CYP51A1, CYREN, CYSTM1, CYTH1, CYTH2, CYTH3, DAAM1, DAAM2, DAB2IP, DAD1, DAGLA, DAP, DAP3, DAPK2, DARS1, DARS2,
DAZAP1, DBF4, DBN1, DBNDD1, DBNL, DBR1, DBT, DCAF1, DCAF10, DCAF11, DCAF15, DCAF17, DCAF4, DCAF5, DCAF6, DCAF7, DCAF8, DCBLD2, DCDC2, DCLK1, DCLRE1B, DCPH1, DCPS, DCT, DCTD,
DCTN3, DCTN4, DCTN6, DCUN1D1, DCUN1D4, DCUN1D5, DDA1, DDB2, DDHD1, DDHD2, DDT, DDTL, DDX1, DDX11, DDX17, DDX18, DDX20, DDX24, DDX27, DDX31, DDX39A, DDX46, DDX49, DDX5, DDX50,
DDX54, DDX55, DDX56, DDX59, DDX6, DDX60, DECR1, DEF8, DEGS1, DEK, DELE1, DENND10, DENND1A, DENND2A, DENND3, DENND4C, DENR, DEPDC1, DEPDC1B, DEPDC5, DEPDC7, DERA, DERL1, DERL2, DERL3,
DESI1, DESI2, DET1, DGAT2, DGCR2, DGCR8, DGKA, DGKB, DGKD, DGKG, DGKH, DGKQ, DGKZ, DGLUCY, DGUOK, DHCR24, DHDDS, DHH, DHODH, DHPS, DHRS12, DHRS2, DHRS7B, DHX15, DHX29,
DHX30, DHX32, DHX33, DHX34, DHX35, DHX38, DHX40, DHX8, DHX9, DIAPH1, DIAPH2, DIAPH3, DICER1, DIDO1, DIMT1, DIP2B, DIS3, DIS3L2, DISP2, DKC1, DKK1, DLD, DLG1, DLG3, DLG4,
DLGAP3, DLGAP4, DLGAP5, DLL3, DLL4, DLST, DLX1, DLX2, DLX3, DLX4, DMAC1, DMAC2, DMAC2L, DMGDH, DMPK, DMTF1, DMXL2, DNA2, DNAAF9, DNAH1, DNAH11, DNAH5, DNAH6, DNAH7, DNAJA1,
DNAJA2, DNAJA3, DNAJB1, DNAJB11, DNAJB12, DNAJB2, DNAJB6, DNAJC1, DNAJC10, DNAJC11, DNAJC13, DNAJC14, DNAJC15, DNAJC16, DNAJC17, DNAJC2, DNAJC25, DNAJC27, DNAJC3, DNAJC5, DNAJC6, DNAJC8, DNAL4, DNASE1L1, DNASE2,
DNM1, DNM1L, DNM2, DNMBP, DNMT1, DNMT3A, DNMT3B, DNPEP, DNPH1, DNTTIP1, DNTTIP2, DOCK10, DOCK11, DOCK3, DOCK4, DOCK5, DOCK6, DOCK7, DOCK8, DOCK9, DOHH, DOK1, DOK3, DOK4, DOP1A,
DOP1B, DOT1L, DPF1, DPF2, DPH1, DPH2, DPH5, DPH6, DPH7, DPM1, DPM2, DPP6, DPP8, DPP9, DPYSL2, DPYSL3, DR1, DRAM1, DRC4, DRD4, DRG2, DROSHA, DSC2, DSC3, DSCC1,
DSE, DSG2, DSN1, DSP, DSTN, DSTYK, DTD1, DTD2, DTL, DTNA, DTNB, DTNBP1, DTWD1, DTX2, DTX4, DUS3L, DUS4L, DUSP1, DUSP10, DUSP11, DUSP12, DUSP16, DUSP22, DUSP3, DUSP5,
DUSP6, DUSP9, DUT, DVL1, DVL2, DYM, DYNC1I2, DYNC1LI1, DYNC1LI2, DYNC2I1, DYNC2I2, DYNC2LI1, DYNLL1, DYNLRB1, DYNLT1, DYRK1B, DYRK2, DYRK3, DYRK4, DZANK1, DZIP1, E2F1, E2F2, E2F3, E2F8,
EAF1, EAF2, EAPP, EARS2, EBF3, EBF4, EBNA1BP2, EBP, EBPL, ECD, ECE1, ECH1, ECHDC1, ECHDC2, ECHS1, ECM1, ECPAS, ECSIT, ECT2, EDA2R, EDC4, EDEM1, EDEM2, EDEM3, EDF1,
EDRF1, EEA1, EED, EEF1A2, EEF1AKMT3, EEF1B2, EEF1D, EEF1E1, EEF2K, EEF2KMT, EEFSEC, EEPD1, EFCAB11, EFEMP1, EFHC1, EFHD1, EFHD2, EFL1, EFNA3, EFNB2, EFR3A, EFR3B, EFTUD2, EGF, EGFR,
EGLN1, EGLN3, EGR1, EHBP1, EHD1, EHD2, EHD3, EHD4, EHHADH, EI24, EIF1B, EIF2A, EIF2AK1, EIF2AK2, EIF2AK4, EIF2B1, EIF2B2, EIF2B3, EIF2B4, EIF2B5, EIF2D, EIF2S1, EIF2S2, EIF2S3, EIF3A,
EIF3B, EIF3D, EIF3E, EIF3G, EIF3H, EIF3I, EIF3J, EIF3L, EIF3M, EIF4A3, EIF4B, EIF4E2, EIF4EBP2, EIF4G1, EIF4G2, EIF4G3, EIF4H, EIF5, EIF5A, EIPR1, ELAC1, ELAC2, ELAPOR1, ELAVL1, ELAVL2,
ELF1, ELF2, ELF4, ELK1, ELL, ELL2, ELL3, ELMO2, ELMO3, ELMOD1, ELMOD3, ELOA, ELOB, ELOF1, ELOVL1, ELOVL4, ELOVL5, ELP1, ELP2, ELP3, ELP4, EMC1, EMC2, EMC3, EMC4,
EMC6, EMC8, EMC9, EMD, EMG1, EMILIN2, EML1, EML2, EML3, EML4, EMP1, EMP3, EMX1, ENDOD1, ENG, ENO1, ENO2, ENO3, ENOPH1, ENOSF1, ENOX1, ENPEP, ENPP4, ENSA, ENTPD2,
ENTREP2, ENY2, EP300, EPAS1, EPB41L1, EPB41L2, EPB41L3, EPB41L4A, EPB41L4B, EPB41L5, EPC1, EPC2, EPCAM, EPHA2, EPHA3, EPHA4, EPHA5, EPHA7, EPHA8, EPHB2, EPHX1, EPHX2, EPHX3, EPM2A, EPN1,
EPN2, EPRS1, EPS15, EPS15L1, ERAL1, ERBB2, ERBB3, ERBIN, ERC1, ERCC1, ERCC2, ERCC5, ERCC8, ERF, ERG28, ERGIC1, ERGIC2, ERGIC3, ERH, ERI1, ERI3, ERICH1, ERLEC1, ERLIN1, ERLIN2,
ERMARD, ERMP1, ERO1B, ERP29, ERP44, ERRFI1, ERVK3-1, ESAM, ESCO1, ESD, ESF1, ESPL1, ESR2, ESRP2, ESRRB, ESS2, ESYT1, ESYT2, ETAA1, ETF1, ETFA, ETFB, ETHE1, ETNK1, ETV1,
ETV3, ETV6, EVC, EVI5, EVI5L, EXD2, EXOC1, EXOC2, EXOC4, EXOC5, EXOC6, EXOC6B, EXOC8, EXOSC2, EXOSC3, EXOSC5, EXOSC7, EXOSC8, EXOSC9, EXPH5, EXTL3, EYA1, EYA2, EYA4, EZH1,
EZH2, EZR, F12, F3, FA2H, FAABTP, FAAH, FAAP24, FADS1, FADS2, FAF2, FAH, FAHD2A, FAHD2B, FAM107B, FAM114A2, FAM117A, FAM117B, FAM120A, FAM120B, FAM135A, FAM13A, FAM13B, FAM13C, FAM149B1,
FAM162A, FAM163A, FAM168A, FAM171A1, FAM171B, FAM184A, FAM193A, FAM193B, FAM194C, FAM199X, FAM209A, FAM20B, FAM234B, FAM32A, FAM3A, FAM50A, FAM53C, FAM76A, FAM76B, FAM78A, FAM86B2, FAM8A1, FANCD2, FANCE, FANCI,
FANCL, FAR2, FARP2, FARS2, FARSB, FAS, FASTKD1, FASTKD2, FASTKD3, FASTKD4, FAT1, FAXC, FBH1, FBL, FBLN1, FBN2, FBRSL1, FBXL12, FBXL15, FBXL16, FBXL17, FBXL19, FBXL20, FBXL3, FBXL4,
FBXL5, FBXL8, FBXO10, FBXO11, FBXO2, FBXO21, FBXO25, FBXO28, FBXO3, FBXO30, FBXO31, FBXO38, FBXO42, FBXO44, FBXO5, FBXO7, FBXO9, FBXW11, FBXW2, FBXW4, FBXW7, FBXW9, FCF1, FCGRT, FCHSD2,
FDFT1, FDX1, FECH, FEM1A, FEM1C, FERMT1, FERMT2, FERRY3, FEZ1, FGD1, FGD3, FGD4, FGF12, FGF13, FGF2, FGF5, FGF9, FGFR1, FGFR1OP2, FGFR2, FGFR3, FGFRL1, FH, FHAD1, FHDC1,
FHIP1B, FHL1, FHL2, FHOD1, FHOD3, FIBCD1, FIG4, FIGNL1, FILIP1, FIP1L1, FIRRM, FKBP10, FKBP11, FKBP14, FKBP15, FKBP1A, FKBP1B, FKBP3, FKBP4, FKBP5, FKBP8, FKBP9, FKTN, FLNB, FLOT2,
FLT1, FLT4, FLVCR2, FLYWCH1, FMO4, FMO5, FMR1, FN1, FN3KRP, FNBP1L, FNBP4, FNDC3A, FNDC3B, FNIP2, FOSB, FOSL2, FOXA1, FOXA2, FOXC1, FOXF1, FOXF2, FOXJ2, FOXK2, FOXM1, FOXN3,
FOXN4, FOXO3, FOXP1, FOXP2, FOXP4, FOXRED1, FOXRED2, FPGS, FRA10AC1, FRAS1, FRMD4B, FRMD6, FRMD8, FRMPD3, FRS3, FRY, FRYL, FSAF1, FSCN1, FSCN3, FSD1, FSD1L, FSTL3, FSTL4, FTL,
FTO, FTSJ1, FTSJ3, FUBP3, FUCA2, FUNDC1, FURIN, FUS, FUT8, FUZ, FXR1, FXR2, FXYD5, FYN, FYTTD1, FZD3, FZR1, G2E3, G3BP1, G3BP2, G6PC3, GAB1, GAB2, GABARAPL1, GABARAPL2,
GABBR2, GABPB1, GABPB2, GABRE, GAD1, GADD45A, GADD45B, GALE, GALK1, GALM, GALNS, GALNT1, GALNT12, GALNT13, GALNT16, GALNT18, GALNT2, GALNT3, GALNT6, GALNT7, GALNT8, GAMT, GANAB, GAPDH, GAR1,
GAREM1, GARNL3, GARS1, GAS2L3, GAS7, GASK1A, GATA3, GATA4, GATA6, GATAD2B, GATB, GBA2, GBE1, GBF1, GCA, GCAT, GCC2, GCDH, GCFC2, GCH1, GCLC, GCLM, GCN1, GCNA, GCNT2,
GCOM1, GCSH, GDA, GDAP1, GDE1, GDF1, GDF11, GDF15, GDF7, GDI2, GEMIN2, GEMIN5, GEMIN7, GEMIN8, GFER, GFOD1, GFOD2, GFPT2, GFUS, GGA1, GGA2, GGA3, GGACT, GGCT, GGCX,
GGH, GGT7, GHR, GID4, GID8, GIGYF1, GIN1, GINM1, GINS1, GINS2, GINS4, GIPC1, GIPC2, GIT1, GIT2, GJA3, GLA, GLB1L2, GLCCI1, GLCE, GLE1, GLG1, GLI2, GLI3, GLIPR2,
GLIS3, GLO1, GLP2R, GLRB, GLRX2, GLRX3, GLS, GLS2, GLT8D1, GLT8D2, GLTP, GLUD1, GLUL, GLYR1, GMCL1, GMDS, GMEB2, GMIP, GMNN, GMPPA, GMPR2, GNA11, GNA12, GNA13, GNAI1,
GNAI2, GNAI3, GNAL, GNAO1, GNAS, GNAZ, GNB1, GNB3, GNB4, GNB5, GNGT1, GNL2, GNL3L, GNPAT, GNPDA1, GNPNAT1, GNPTAB, GNPTG, GNS, GOLGA1, GOLGA3, GOLGA4, GOLGA5, GOLGA7, GOLM1,
GOLPH3, GOLPH3L, GOLT1B, GON4L, GOPC, GORAB, GORASP1, GORASP2, GOSR1, GOSR2, GOT1, GOT2, GPALPP1, GPAM, GPAT3, GPATCH1, GPATCH2, GPATCH2L, GPBP1, GPC1, GPC3, GPC4, GPCPD1, GPD2, GPHRA,
GPI, GPKOW, GPLD1, GPM6B, GPN2, GPR107, GPR108, GPR137B, GPR161, GPR63, GPR75, GPR83, GPRC5A, GPS2, GPSM2, GRAMD1A, GRAMD1B, GRAMD4, GRB10, GRB14, GRB7, GREB1L, GRHL1, GRHPR, GRIK4,
GRIK5, GRIN2D, GRIP2, GRIPAP1, GRK3, GRK4, GRN, GRSF1, GRTP1, GRWD1, GSDMB, GSDMD, GSDME, GSE1, GSK3A, GSK3B, GSN, GSPT1, GSR, GSS, GSTCD, GSTM3, GSTO1, GSTO2, GSTZ1,
GTF2A2, GTF2B, GTF2F1, GTF2H1, GTF2H2, GTF2H3, GTF2IRD1, GTF3A, GTF3C1, GTF3C2, GTF3C3, GTF3C4, GTF3C5, GTPBP1, GTPBP10, GTPBP3, GTPBP4, GTSE1, GUCD1, GUCY1B1, GUK1, GULP1, GYS1, GZF1, H1-3,
H2AZ2, H2BC11, H3-3B, H6PD, HABP4, HACD3, HACE1, HACL1, HACL2, HADH, HADHA, HADHB, HAGH, HAGHL, HAL, HARS2, HAS3, HAT1, HAUS2, HAUS4, HAUS6, HAUS8, HAVCR2, HAX1, HBEGF,
HBP1, HBS1L, HCCS, HCFC1R1, HCFC2, HCN2, HCN3, HDAC1, HDAC10, HDAC4, HDAC5, HDAC6, HDAC7, HDAC8, HDAC9, HDDC2, HDGF, HDHD3, HDHD5, HDLBP, HEATR1, HEATR5A, HEATR5B, HEATR6, HEBP1,
HEBP2, HECTD1, HECTD3, HECW1, HECW2, HELB, HELLS, HELZ2, HEMK1, HERC1, HERC2, HERC3, HERC4, HERC6, HERPUD1, HERPUD2, HES1, HES2, HES6, HEXB, HEY2, HFE, HHAT, HIBADH, HIF1A,
HIF3A, HIGD2A, HIKESHI, HILPDA, HINT2, HINT3, HIP1, HIP1R, HIPK2, HIPK3, HIRA, HIVEP1, HIVEP2, HIVEP3, HJURP, HLTF, HLX, HM13, HMBOX1, HMCN1, HMCN2, HMG20A, HMG20B, HMGA1, HMGB3,
HMGCL, HMGCLL1, HMGCR, HMGCS1, HMGN3, HMGXB3, HMGXB4, HMMR, HMOX2, HNRNPA1, HNRNPA1L2, HNRNPA2B1, HNRNPC, HNRNPD, HNRNPH2, HNRNPH3, HNRNPL, HNRNPLL, HNRNPM, HNRNPR, HNRNPUL1, HOMER2, HOOK1, HOOK2, HORMAD1,
HOXA11, HOXA13, HOXA2, HOXA3, HOXA5, HOXA6, HOXA9, HOXB3, HOXB5, HOXB6, HOXC11, HOXC8, HOXD10, HOXD11, HOXD13, HOXD3, HOXD9, HP1BP3, HPCAL1, HPF1, HPS1, HPS4, HPS5, HRK, HROB,
HS3ST2, HS3ST3B1, HS6ST1, HSCB, HSD17B10, HSD17B12, HSD17B14, HSD17B4, HSD17B6, HSD17B7, HSDL1, HSDL2, HSF2, HSF4, HSP90AA1, HSP90AB1, HSPA2, HSPA5, HSPA8, HSPA9, HSPB1, HSPBP1, HSPD1, HSPE1, HSPG2,
HSPH1, HTATIP2, HTATSF1, HTRA2, HUNK, HUS1, HUWE1, HYAL1, HYAL2, HYCC1, HYOU1, IAH1, IARS2, IBTK, ICA1, ICAM1, ICAM3, ICAM5, ICE2, ICMT, ID1, ID2, ID3, IDE, IDH1,
IDH3B, IDH3G, IDI1, IDS, IDUA, IER3IP1, IFFO1, IFIH1, IFITM3, IFNAR1, IFNGR1, IFRD1, IFT172, IFT20, IFT25, IFT27, IFT38, IFT43, IFT46, IFT52, IFT56, IFT57, IFT74, IFT80, IFT81,
IFT88, IGBP1, IGDCC4, IGF1R, IGF2BP2, IGF2BP3, IGFBP5, IGFLR1, IGHMBP2, IGSF21, IGSF3, IGSF9, IGSF9B, IK, IKBKB, IKZF4, IKZF5, IL11RA, IL12RB2, IL13RA1, IL15RA, IL17RB, IL17RD, IL18BP, IL27RA,
IL2RA, IL32, IL4I1, IL4R, IL6ST, ILDR2, ILF2, ILF3, ILKAP, IMMP1L, IMMT, IMP4, IMPA1, IMPA2, IMPDH1, INA, INCENP, ING3, ING4, INIP, INO80, INO80B, INO80D, INPP4A, INPP4B,
INPP5A, INPP5E, INPP5K, INSIG2, INTS10, INTS11, INTS12, INTS13, INTS14, INTS15, INTS2, INTS3, INTS4, INTS6, INTS7, INTS9, INVS, IP6K2, IPCEF1, IPO11, IPO13, IPO5, IPO8, IPPK, IQCE,
IQCH, IQCN, IQGAP1, IQGAP2, IQSEC1, IQSEC2, IRAK1BP1, IRAK2, IREB2, IRF1, IRF2BPL, IRF3, IRF5, IRS4, IRX4, ISCA1, ISCU, ISG20L2, ISM1, ISOC1, ISOC2, ISYNA1, ITCH, ITFG1, ITFG2,
ITGA11, ITGA2B, ITGA3, ITGA4, ITGA6, ITGA7, ITGA8, ITGA9, ITGAE, ITGAV, ITGB1BP1, ITGB3BP, ITGB5, ITGB8, ITM2B, ITM2C, ITPA, ITPK1, ITPKB, ITPKC, ITPR2, ITPR3, ITPRID2, ITPRIP, IVD,
IVNS1ABP, JADE1, JADE2, JADE3, JAG1, JAK2, JARID2, JDP2, JHY, JKAMP, JMJD4, JMJD6, JOSD1, JPH1, JPH2, JTB, JUND, KANK1, KANSL1, KANSL1L, KANSL2, KANSL3, KARS1, KAT14, KAT2A,
KAT2B, KAT6A, KAT7, KAT8, KATNAL1, KATNB1, KATNBL1, KATNIP, KAZALD1, KBTBD4, KBTBD7, KCNAB2, KCNC1, KCNC3, KCNC4, KCNH1, KCNH3, KCNH5, KCNIP2, KCNIP3, KCNJ8, KCNK1, KCNMB4, KCNN1, KCNN3,
KCNN4, KCNQ1, KCNQ2, KCNQ4, KCTD1, KCTD10, KCTD17, KCTD20, KCTD3, KCTD9, KDELR1, KDELR2, KDM1A, KDM2B, KDM3A, KDM3B, KDM4A, KDM4B, KDM4C, KDM5A, KDM5B, KDM5C, KDM6A, KDM6B, KDM7A,
KDSR, KEAP1, KGD4, KHDC1, KHDC4, KHDRBS1, KHDRBS3, KHK, KHNYN, KHSRP, KIAA0319, KIAA0319L, KIAA0513, KIAA0586, KIAA0930, KIAA1191, KIAA1217, KIAA1549, KIAA1549L, KIAA2013, KIDINS220, KIF11, KIF13A, KIF14, KIF16B,
KIF17, KIF18A, KIF1A, KIF1B, KIF1C, KIF20A, KIF20B, KIF21A, KIF21B, KIF22, KIF23, KIF26A, KIF2A, KIF2C, KIF3A, KIF3B, KIF3C, KIF4A, KIF9, KIFAP3, KIFC3, KITLG, KIZ, KLC1, KLC3,
KLC4, KLF12, KLF16, KLF3, KLF4, KLF5, KLF6, KLF7, KLF9, KLHDC10, KLHDC3, KLHDC4, KLHL12, KLHL13, KLHL18, KLHL2, KLHL20, KLHL22, KLHL24, KLHL29, KLHL3, KLHL35, KLHL36, KLHL42, KLHL5,
KLHL7, KLHL8, KLRG1, KMT2A, KMT2C, KMT2E, KMT5B, KMT5C, KNL1, KNOP1, KNSTRN, KPNA1, KPNA3, KPNA6, KPNB1, KPTN, KRABD3, KRABD4, KRAS, KREMEN2, KRI1, KRIT1, KRR1, KRT18, KRT7,
KSR1, KTN1, KXD1, KYAT3, KYNU, L2HGDH, L3HYPDH, L3MBTL2, LACTB, LACTB2, LAMA1, LAMA3, LAMA4, LAMA5, LAMB1, LAMC1, LAMC3, LAMP2, LAMTOR1, LAMTOR5, LANCL1, LANCL2, LAPTM4A, LAPTM4B, LARGE1,
LARP1B, LARP4B, LARS1, LARS2, LAS1L, LASP1, LATS1, LBR, LCA5, LCP1, LCT, LDAH, LDB3, LDHA, LDHB, LDLR, LEF1, LEPR, LEPROTL1, LETMD1, LFNG, LGALS3BP, LGALS8, LGALSL, LGMN,
LGR5, LGR6, LGSN, LHFPL2, LHPP, LHX2, LHX4, LIAS, LIF, LIFR, LIG1, LIG3, LIMA1, LIMCH1, LIMD1, LIMK1, LIN7B, LIN7C, LINS1, LIPA, LIPT1, LLGL1, LLGL2, LLPH, LMAN1,
LMAN2L, LMBR1, LMBR1L, LMCD1, LMF1, LMF2, LMNB1, LMO4, LMO7, LMTK3, LMX1B, LNPEP, LNPK, LNX2, LONP2, LOXL1, LOXL2, LOXL3, LPAR2, LPAR6, LPCAT2, LPCAT3, LPGAT1, LPIN1, LPIN2,
LPIN3, LPP, LPXN, LRCH1, LRCH2, LRCH4, LRFN1, LRFN3, LRIF1, LRIG1, LRIG3, LRMDA, LRP1, LRP11, LRP12, LRP2, LRP3, LRP4, LRP6, LRPPRC, LRRC1, LRRC17, LRRC23, LRRC27, LRRC39,
LRRC40, LRRC41, LRRC42, LRRC47, LRRC49, LRRC4B, LRRC59, LRRC61, LRRC8A, LRRFIP1, LRRFIP2, LRRTM2, LRSAM1, LSG1, LSM14B, LSM4, LSM5, LSM7, LSM8, LSR, LTA4H, LTAP1, LTBP1, LTBP4, LTBR,
LTK, LTO1, LTV1, LUC7L, LUC7L2, LUC7L3, LY86, LYAR, LYPLA1, LYPLA2, LYPLAL1, LYRM2, LYSMD2, LYST, LZTR1, LZTS2, LZTS3, M6PR, MACF1, MACROD1, MACROH2A1, MACROH2A2, MAD1L1, MAD2L1BP, MAD2L2,
MADD, MAEA, MAEL, MAGED2, MAGI3, MAGOHB, MAGT1, MAK, MAMLD1, MAN1A1, MAN1C1, MAN2A1, MAN2B1, MAN2B2, MAN2C1, MANBA, MANBAL, MANF, MANSC1, MAP1B, MAP1LC3B, MAP1S, MAP2, MAP2K2, MAP2K3,
MAP2K4, MAP2K5, MAP2K6, MAP2K7, MAP3K1, MAP3K10, MAP3K12, MAP3K13, MAP3K14, MAP3K20, MAP3K21, MAP3K4, MAP3K6, MAP3K7, MAP3K8, MAP3K9, MAP4, MAP4K3, MAP4K4, MAP4K5, MAP7, MAP7D1, MAP7D3, MAPK1, MAPK10,
MAPK14, MAPK3, MAPK4, MAPK6, MAPK8, MAPK8IP1, MAPK8IP2, MAPK8IP3, MAPK9, MAPKAP1, MAPKAPK3, MAPKAPK5, MAPKBP1, MAPRE1, MAPRE3, MARCHF6, MARCHF7, MARCHF9, MARK1, MARK2, MARK3, MARK4, MASP2, MAST1, MAST2,
MAST3, MAST4, MASTL, MAT2B, MATK, MATN2, MATR3, MAU2, MAVS, MAX, MAZ, MBD1, MBD2, MBD3, MBD4, MBNL2, MBNL3, MBOAT2, MBTD1, MBTPS1, MBTPS2, MCAM, MCAT, MCCC1, MCCC2,
MCEE, MCF2L, MCF2L2, MCL1, MCM10, MCM2, MCM3, MCM4, MCM5, MCM6, MCM8, MCM9, MCOLN1, MCOLN3, MCPH1, MCTP2, MCUB, MCUR1, MDFIC, MDGA1, MDH1, MDH1B, MDH2, MDK, MDM2,
MDN1, ME1, ME2, MEA1, MEAK7, MECOM, MECR, MED1, MED10, MED12L, MED13, MED13L, MED15, MED17, MED18, MED20, MED22, MED23, MED24, MED25, MED26, MED28, MED29, MED31, MED4,
MED6, MED9, MEF2A, MEF2C, MEF2D, MEGF10, MEGF8, MEGF9, MEIS1, MEIS2, MEN1, MEPCE, MESD, MEST, MET, METAP2, METRN, METTL1, METTL13, METTL14, METTL16, METTL21A, METTL22, METTL25, METTL25B,
METTL26, METTL2A, METTL4, METTL5, METTL8, MFAP3, MFGE8, MFHAS1, MFN2, MFSD1, MFSD11, MGAT1, MGAT3, MGAT4A, MGLL, MGME1, MGRN1, MGST1, MGST2, MGST3, MIB1, MICAL1, MICALL1, MICU1, MID1,
MID2, MIEF1, MIER2, MIGA2, MIIP, MINDY1, MINDY2, MINDY3, MINDY4, MINK1, MINPP1, MIPEP, MIS18BP1, MISP, MKI67, MKKS, MKLN1, MKNK1, MKNK2, MKRN1, MKRN2, MKS1, MLEC, MLF2, MLH1,
MLH3, MLLT1, MLLT10, MLX, MLXIPL, MMAB, MMACHC, MMD, MMP15, MMP24OS, MMS22L, MMUT, MNAT1, MND1, MNT, MNX1, MOB1A, MOB3B, MOB3C, MOB4, MOCOS, MOCS1, MOCS3, MOGS, MOK,
MON1B, MON2, MORC2, MORC4, MORF4L2, MORN1, MOSPD1, MOSPD2, MOXD1, MPC1, MPC2, MPDU1, MPDZ, MPG, MPHOSPH10, MPHOSPH6, MPHOSPH9, MPND, MPP1, MPP2, MPPED2, MPRIP, MPST, MPV17, MRC2
